Rho-dependent protein serine/threonine kinase activity
Gallus gallus, Gene Ontology annotations

Rho GTPase-dependent catalysis of the reaction: ATP + a protein = ADP + a phosphoprotein.

Identifier: GO:0072518
Synonyms: Rho-associated protein kinase activity; ROCK kinase activity
Parent terms: is a protein serine/threonine kinase activity
Aspect: molecular function
Evidence codes: IBA biological aspect of ancestor; IEA electronic annotation

Genes annotated directly (1):
- ROCK2 (Rho associated coiled-coil containing protein kinase 2): enables, IBA; IEA
